Organism: Mus musculus (genes given as human orthologs)
Source: Harmonizome dataset Allen Brain Atlas Adult Mouse Brain Tissue Gene Expression Profiles
Set type: tissue
Association: gene-tissue associations by differential expression of gene across tissues
Measurement: gene expression by in situ hybridization

High expression (681):
OR6N1 C19orf18 KIAA0232 RFX6 DCTN2 RLN1 MAU2 TYMP BBS10 DNM1 SRRT KCNJ11 DIP2C DDX41 CRY1 MIB2 MIA IFT43 ADGB KRTDAP SLC25A34 WDR26 UBQLN2 ST18 VGLL2
NT5E UBQLNL FCRL1 DCAF13 ZFTA FBXO25 NXT2 RPL27 PLCB2 UNC5A ST3GAL6 SLC25A42 RBM28 HTR4 DCPS AGXT2 SMARCA5 STK32B MBD3 NPR2 CLCF1 TOLLIP IFT20 SPO11 PHIP
KRT81 CCAR1 SLC4A7 ZNF566 ELP1 MFSD1 REG1B RANBP6 LYST PLCG1 PSMB2 OR10A2 SENP6 KRT5 ABCC4 TTC4 PPP1R3B FUT2 GPBP1 PAX3 NSUN7 PIP4K2C LRP6 PPP1R11 UPK3B
RSL1D1 ELMO2 WIPI1 MARCHF11 SHKBP1 ZNF205 PLA2G1B STK11 CD2 YWHAG MARK2 KLF13 GPN1 CRYGD C4orf46 CBR4 SERPINI2 WIPF2 TRIT1 LSG1 TNF NDUFS4 LINGO2 ANXA10 SNX13
AJUBA SIN3B ATXN7L2 THAP11 SREK1 API5 CDC23 SPSB2 NARF SLC7A13 ARSJ RASL10A CTSA NR2C2AP U2SURP RERE SFMBT1 CRLF1 CXXC1 PIGH CPLANE2 TTLL10 RELCH WRAP73 NPRL3
OR3A3 ZCCHC7 VPS45 DNAJC9 ZBTB17 SSBP1 ZNF496 CFAP96 ARMC3 GTSF1 GID4 HEY1 SLITRK3 PLA2G4F PKIB MTCH1 PDS5A OR51E1 MDH1B COX7A2L ALX4 SGSM2 CBFA2T3 RHOT1 PRSS45P
GZF1 CXCL6 KCNJ3 MROH6 DUSP4 NRIP2 TBC1D20 UGDH ZBTB10 SLC5A8 LDAH SPOCK3 NCK1 LRRC1 TULP1 MED13 TRPC6 DGKA NFKB2 SLC39A8 TIAL1 FXYD3 NUP98 MECOM PELP1
BABAM2 RNF141 CARMIL1 SLC25A27 DSP RING1 RTCB SLC39A11 PSD4 RRP15 CERS6 TLR9 TDO2 OR10P1 GLOD4 LRRTM4 ICAM1 COL16A1 CCDC169-SOHLH2 NAGLU PDCD1LG2 TRMO F2RL2 GGA1 DPP7
WDR75 ZC3H12A POLG KDM6B FDXR SFI1 CCDC51 SPRY4 BCL10 PPIE FFAR3 CHORDC1 MED16 DENND6A MYNN SIPA1L2 MROH9 ZFPM2 IFT122 TYW5 FBXO47 SERINC4 PDE6C KLHL22 ICE2
DUSP22 CEACAM20 PRDM5 PCGF5 MLYCD POLR3B MPZL3 GCFC2 WDFY1 OR9A2 UBE2D1 USHBP1 CCR10 KDM4C UBP1 USH2A PI4KA DSG4 MED12L TMTC2 CMTM2 MAP7D3 CYB5D2 ZC3HAV1 SLC38A5
CD53 SLC10A7 CCDC38 LYG2 TSNAX ITM2B DHX32 ZNF226 TTC16 CSF2RA ZNF280D ADGRD1 ZNF512B ATP6V1F PRDM11 TMPRSS15 MED17 GFRA4 SHE NT5C1A ADCY10 ABHD13 PYGL CNNM1 RAP2B
DTL GPR132 CRISP1 GPR55 OR51F2 SLC16A7 OSR2 CGA LBR CFAP57 TST ARID1B MYO1H ACSS1 SYCP2 PITX1 LCN10 FCRL5 VPS13C CNOT8 UBXN1 ADGRV1 CYS1 GPD2 MSS51
GTPBP1 SYS1 HDGFL2 PDZD11 C9orf43 KSR1 TANC2 CUEDC1 TTC13 RPS14 ID3 STX2 STX5 ALDH5A1 CCNYL1 DPP4 CCDC73 PDE3A HGD POPDC2 SHISA7 DUS3L CCDC47 CRX MAP3K2
MRPS9 WWTR1 INTS6 RAB33A MID1 UGGT2 OBSCN EMSY WDCP TMEM266 ZKSCAN1 GSTCD SMARCD1 TSGA10 EHD1 RCC2 CLPSL2 ZPLD1 TMOD2 SNAPIN DUSP7 PPP2R3A TUBAL3 KLHL9 PBX2
RAG1 ARMCX6 GLRX2 ODAD4 PRIM1 TRIM11 CDH24 SPACA7 TBC1D22A SAFB2 DCTN4 MFSD8 RBM15 ANKDD1B TMEM17 SMOC2 STARD7 DOT1L RAB40B TLCD2 KLHL11 LMNB2 DIMT1 GPR160 MMD2
GRK4 MYCBP TBX22 DNAAF19 FGFBP3 NTN4 EIF3L CDHR5 PPM1N GRAMD2B ANKRD45 RBM12B PPP1CB SETDB1 NLRC5 NOL4L ST6GALNAC1 SYT7 ATF7 PROX1 VWF SUMO2 VCF1 FAM217B MIA2
ISLR2 SNCAIP UNC79 OR1N2 NOTUM XRN1 LRFN5 PGM2L1 ZNF799 NALCN CST7 STPG4 IBTK CDK7 VWA3B TANC1 CAPS2 TREML2 MAPK8IP3 ST6GALNAC3 COBLL1 RPRD1A SLC7A11 LRP1B CCNL1
PDE4DIP GCAT CDKL1 KCTD18 NAT8 SHPRH PRDX5 KIF13A MAS1 IFT54 TMEM179B PCGF6 POLDIP3 VGLL1 NUDT13 ARK2N SLC25A41 JAG1 OLFM4 HECTD4 MUSK SAPCD2 AHCTF1 PUF60 DYDC2
UCHL3 ZNF780A VPS36 PNKP OR1J1 SLC15A4 INTS14 DHRS7B BZW2 PLIN1 KCNH8 DIAPH3 IL2RG CCDC97 EQTN CSDE1 SRARP ESRRB SPECC1 MARCHF10 RENBP CYGB GREM1 NSF PATE2
DNAJC5B PPARA MRPL1 GLIS3 C10orf62 TRIM38 ZCCHC17 BTN2A2 KMT2E FBXW11 RBBP9 ACTL7A GIGYF1 FAM81B TKTL2 SPDEF RTP2 NEURL2 DSG3 NLRP6 PLAU AMTN KCTD21 TMTC4 GNAT2
WDR64 CLEC1A ZMAT2 CHM ACOT1 SEC23IP NTF3 TPRG1 HEXIM2 EPHA10 EBP PAQR3 SNTB2 KLHL7 TCF7L2 GGT7 NCOA3 SLC24A1 LCORL AFG2A LTBP4 SMARCAD1 SH3YL1 LIN37 KIF27
CACHD1 PPAN EPHA7 RPL26 DERL1 RAPGEF5 TCEANC MARCHF9 CCNA1 PPP4R2 BCL11B NOP58 C5orf15 INSL6 PRDM2 VWCE SPATA33 THNSL2 GRINA OR14J1 VHL FAF2 SPA17 CYP7B1 BRCA2
KLHL28 ZNF726 SP1 CABYR C1QL2 ROS1 RNF14 GMNC SSTR1 RGS7BP GPR151 SLC10A5 LIN28A STXBP4 LRRC71 APOLD1 ACMSD SPINK8 MGA PPIL4 DYNLT4 DNAJC4 HOATZ RNF169 AXIN2
SF3A3 BLOC1S4 OMP SEPTIN12 UBN2 ULK4 CHRNA3 FLCN ONECUT1 MYO3B ERCC6L2 TNFAIP6 IL1RAP TNC DAPK1 TAFA2 NOD2 BEX4 KANK3 FSIP1 DRD5 ZNF354C FAM13C MORN2 CTC1
IGFALS USP53 RFX2 EYA4 CASP16P FYCO1 NUP214 DNAJC5G FAM151B RNF114 PCDHGB6 SPEF2 PROS1 GK2 PRSS35 GLP1R RALGAPA2 LPAR1 KRT39 CLVS2 COPZ1 DVL1 SGCG SYK OR4C3
LOC100506944 PCDHB5 PCDHB8 ZKSCAN5 C1S TEX44 TOX4 KLRB1 GNG10 GABRA5 SORBS1 TIA1 OR2V2 TOB2 CDH9 TDP1 CTTNBP2NL C1R ATL2 CIITA CHRAC1 OXGR1 STX6 HPF1 SLU7
NADK RPS27A NUDT11 OR56A4 SMPX B9D1 UBALD1 NIPSNAP1 NTNG2 ODAM PLEK OR4N5 PCNX4 MED19 KLF2 ZNF189 OR10W1 GIMAP6 IPPK LIPK GOT1L1 IFT70B CBFB USP18 RPS15A
CD93 DOP1A CBLN2 SLMAP KLK14 NXPE2

Low expression (547):
VIL1, S100A5, MS4A6A, LILRB3, HYAL3, EXOC3L4, EMILIN2, ADAMDEC1, VILL, F2, GSDMA, ZNF691, DEPP1, MPZ, CDC34, MSGN1, CENPH, MPEG1, CREB3L3, TIMM50, CCDC70, C12orf42, OR11L1, GAB2, CNTD1,
IL7, OTOL1, GNPDA2, NUAK1, INO80D, TNN, ARX, CD274, ZRANB3, PROCR, VTA1, ZNF750, CALML5, NIPBL, FGD3, RAB19, TAS2R46, FGD2, CDCP2, TMPRSS5, TM6SF1, CRP, PIPOX, JAML, PARP3,
MOS, FURIN, TASP1, GABRA6, LGALS3, OSGIN1, FHIT, ANGPT1, MDC1, F9, TXK, CXCL16, IAPP, TMEM147, BRPF3, STN1, RAB2B, OR13A1, AGRP, PRKCI, KCNE2, TMEM140, AMZ1, ISX, CLIC5,
MYH4, RNF115, STON2, UGT2B10, SNRNP27, UBE2F, MRPS12, GPT, APOC2, RAB7B, GPAM, BNIP1, ACADS, PAICS, IGF2BP3, TC2N, BCAT2, TXLNA, MAP3K13, TAP2, RUSC2, CRYBB1, NIBAN1, CD226, MED23,
C3orf38, SLC35A4, CANT1, KRT7, BTN1A1, TKFC, FAM227B, OSBPL1A, SAA1, FOXP3, EIF2B4, PAFAH2, SLC17A5, STK11IP, DTYMK, HTR3B, SH3BP5L, PCDHA6, LACTB, PAG1, FBLN5, COQ10B, FIGNL1, IL17F, CCNB1,
ASB2, CFAP68, GNMT, MUC13, LDB2, HS1BP3, MYDGF, TEX261, CNOT4, LRRC26, ANKRD49, TOPORS, IL36B, DND1, INHBC, NIPSNAP3A, SASS6, CDX2, FGL2, TLE6, FGF19, ZNF202, SPON2, FBRSL1, SLC16A8,
FUCA2, ANKRD16, HMOX1, TMEM240, AGPS, BTK, CFAP20, AVEN, MAP3K11, ACKR4, YAP1, LDOC1, TMEM150B, ATP12A, MEI1, NEGR1, ARFIP1, TSSC4, PRKCZ, LCP1, EVA1A, FKBP7, ITGB1BP2, CFAP263, BCR,
PIGX, AP3S2, RUFY4, CCDC14, CTLA4, USP16, TSSK3, RNPEPL1, ADGRF2P, BFAR, GPR150, UNC119B, LGALS2, LCK, CHCT1, SNX5, NLRP10, F13A1, TMCC2, ZNF454, TMEM82, CRH, NXPH4, ODF2L, MRPL46,
PAX8, CENPI, SKIDA1, RNF139, AGBL2, CENPQ, DMRT1, ROPN1L, MTHFD1L, ZIC4, L3MBTL3, DCAF10, CAMKMT, CD320, PTGER3, RGS1, ADAM21, HIP1, TRIM60, HAO1, DLX2, CHD1, PIF1, SLC35F6, MED22,
C1orf35, GCNT1, ZNF623, ANKRD60, EPX, CHD9, CCR9, IRX4, AKAP6, FBN2, CLSPN, SPTLC3, TAS2R31, GLMP, NSUN5, BCKDK, C3orf52, ZNF267, OTOR, MRGPRE, DHX34, APLF, GGT6, IPO13, GUCA1B,
CSNK2B, VCL, AOAH, ABRA, APOA2, PTPN7, KNL1, URB2, ADAMTS14, ELOC, ARHGAP25, ARHGAP21, PRDX4, PEX5, FBXL21P, TRMT10A, VPS72, STIL, FAIM, ZNF346, SLC16A14, PSMA8, TBXAS1, SLAMF7, CCDC54,
BOP1, ZNF366, BARX1, FOXK2, ADAT2, TRAPPC5, ZG16, DCBLD1, GZMH, TAS2R7, DPF2, RHOB, ELL3, TASL, ST6GALNAC6, ZCCHC8, KPLCE, SLC46A1, RCSD1, SLC9A3, LRWD1, VPS37B, H2BC10, SLC26A8, ACOT8,
MTHFD2, ABCA8, IGF1, MCRS1, TGM4, ALOX5AP, LRRIQ1, SLC31A1, RHOD, FETUB, GALNT11, ATM, GHRHR, UBIAD1, BID, CGRRF1, AOC3, TGFBRAP1, MFNG, SLC52A2, TBX15, TREM1, EPO, C1orf146, GINS4,
ZNF580, EIF2A, ATP6V1B1, TXN, ANKRD13C, NQO2, SCN4A, IFNLR1, CD8B, CPLX4, HDAC9, TSGA10IP, ZNF446, TTLL1, GTF2H4, RGS11, TSPEAR, KIFC1, CRACR2B, MED31, FNDC3B, DHRS1, OS9, XDH, HLA-A,
CCN4, PDZK1IP1, ITGAD, SF3A1, COQ5, CD4, TEX22, ADRA2A, C10orf88, ATG12, DAB2IP, DHCR7, TBC1D8B, TRIM25, E2F8, RNF7, ZKSCAN8, VPS4A, EXOSC6, PLCE1, HES2, TRIM71, NDP, TAF1D, EFCAB6,
ART3, CDCA2, YEATS2, SHH, FNBP4, CD72, FBN1, MUC5B, PIN4, TSPAN13, NOP9, COMMD9, IMPG2, KCNV1, TBC1D2, TCAF2, GLE1, CEP20, COL7A1, ETNK2, LEO1, RAB7A, DHRS11, LAT, UPP2,
NMU, NTSR1, AP4B1, PLA2R1, KLK10, RABL2A, BCL2L10, CAPG, RASD2, ZBP1, ACADL, ITGBL1, ZFAT, TRMT6, DCAF4, ARHGEF19, FSCN2, KCNK13, CASQ1, CCKBR, POLD2, SSTR3, ST6GALNAC4, TMEM143, CASK,
SLC35B3, POLR2C, NELFE, SP8, SMPD1, NAA60, ANKRD35, MAPRE1, TEX264, TCL1A, FBXO17, CBX3, CCDC42, KIAA1614, ETV3, PCDHAC2, MRPL57, OR10C1, QTMAN, JMJD4, RFC3, FBP2, CSRNP2, CPAP, MYH13,
C1orf116, PRPF8, ZNF112, KLK3, SLC4A11, LRRC30, DENND3, CCKAR, BLM, DNAL1, RUNDC1, SYNC, KPNA3, ADH7, NRTN, LMBRD1, ERAL1, POU2F1, PTAFR, FRG1, RPAIN, TRDN, FGF6, CD22, BAZ2A,
SYNRG, FERMT3, SLC16A6, PGLYRP2, TIPIN, TMEM237, RNASEH2C, SLC45A2, GPR84, ADA, IPMK, WNT7A, NME8, ZBTB48, MRGPRX3, PCDHB14, ZBTB44, AP1G2, DRP2, KGD4, WASHC5, PNPLA1, LOC101928991, CDO1, GRHPR,
PGBD1, SPTLC1, GFUS, UBE2G2, MEP1A, KLK7, ABCB4, ATG2A, B3GNT8, LCA5L, PSMD12, POLR3C, TOMM40, CREM, RRP36, TRAF3IP3, S100A3, HSF2, BIRC2, POLR3A, MYO1C, FAM171A2, ZMAT5, PRKAG2, FGF20,
MTMR9, ZNF658, CCDC146, TCTA, INTS7, NOG, NAA10, ZFP42, TSLIG3B, GEMIN7, EIF6, CNR2, DHH, RBM19, ALPK2, ELK3, ARF1, SLC16A4, GPX6, PUSL1, CNOT1, CTHRC1

Gene list: Posterior pretectal nucleus
Diencephalic nucleus that is part of the superficial pretectum and is rostrally contiguous with the magnocellular superficial pretectal nucleus. Cells of the caudal pretectal nucleus are slightly smaller and less orderly around a central neuropil than those of the magnocellular superficial pretectal nucleus. From Neuroanatomy of the Zebrafish Brain. (Uber Anatomy Ontology, UBERON_0006848)
